Organism: Mus musculus
Source: MSigDB 2026.2.Mm, Mammalian Phenotype Ontology

Members (8):
- Arhgap29 (Rho GTPase activating protein 29)
- Irf6 (interferon regulatory factor 6)
- Kdf1 (keratinocyte differentiation factor 1)
- Sfn (stratifin)
- Jag2 (jagged 2)
- Fgfr2 (fibroblast growth factor receptor 2)
- Ripk4 (receptor-interacting serine-threonine kinase 4)
- Fgf10 (fibroblast growth factor 10)

Gene list: MP_PALATAL_SHELF_FUSION_WITH_TONGUE_OR_MANDIBLE
palatal shelves do not elevate during development and instead fuse with tongue tissues or with the mandible tissues
Exact source: MP:0009884
